# dementia

Organism: Homo sapiens
Source: Harmonizome dataset DISEASES Text-mining Gene-Disease Association Evidence Scores
Set type: disease
Association: gene-disease associations from automated text-mining of biomedical literature
Measurement: association by text-mining

An acquired organic mental disorder with loss of intellectual abilities of sufficient severity to interfere with social or occupational functioning. The dysfunction is multifaceted and involves memory, behavior, personality, judgment, attention, spatial relations, language, abstract thought, and other executive functions. The intellectual decline is usually progressive, and initially spares the level of consciousness. (Experimental Factor Ontology, EFO_0003862)

Genes (1314):
APOE, APP, PSEN1, ACHE, BCHE, MAPT, BACE1, PSEN2, CHAT, ADAMTS2, NGF, CDK5, IDE, BDNF, NCSTN, CHRNA4, YWHAQ, PHF1, MME, APBB1, ADAM10, GSK3B, APH1A, APLP2, SORL1,
NOTCH1, SYP, PICALM, CLU, CASP3, PSENEN, MAP2, APLP1, LDLR, BACE2, CTSB, PRNP, NGFR, SOD2, MAP4, PTPA, AGER, TOMM40, IL1B, A2M, CA4, MAOB, GAL, DHCR24, AKT1,
CTSD, BIN1, CREB1, SLC18A3, GFAP, IAPP, NPS, CALHM1, ITM2B, INS, SMUG1, TTR, JUN, UBQLN1, ABCA7, DBN1, SST, BAX, NOTCH3, TNF, NOTCH4, GRIN2B, PTGS2, S100B, IL6,
CR1, GPX1, RELN, ABCA1, CYP46A1, GPX4, GPX5, CALB1, CAT, CST3, APBA1, CDR1, DPYSL2, FYN, ELANE, SIRT1, GRN, HMOX1, CSTB, PPARG, SYN1, MT3, FPR2, TREM2, MS4A6A,
HM13, ACE, MAPK8, CAST, MAOA, BLMH, HSPA4, SORT1, GRIA1, PIN1, DECR1, APCS, HSD17B10, ADNP, APBA2, NEFH, ADAM17, IGF1, QPCT, NPY, PVALB, ESR1, EPHA1, IL1A, APBB2,
VLDLR, SLC1A2, SDC2, COLQ, NRGN, ALB, FOS, RCAN1, AIF1, NDUFB11, OGT, DCX, SERPINE2, MAP1B, RTN3, EXOC3L2, C9orf72, AP1G1, UBB, GGA1, DNM2, DLST, FURIN, SNCB, TARDBP,
TF, APOC1, APOD, KAT5, DLG4, HRH3, HTT, PREP, NEFM, INSR, TFCP2, ECE2, GAB2, ECE1, CTSS, CASP6, RBFOX3, GLUL, CRH, CBS, ABCA2, ENO2, TH, SLC6A4, SIRT2,
SLC1A3, MTOR, FSIP1, CALM2, SLC17A7, GGA3, TAC1, CYP2D6, MS4A6E, ARC, CALM3, CALM1, CP, SNCG, DYRK1A, COL25A1, GSN, GAPDH, CYP2D7, HTR1A, GSR, CDR2, MAPK14, GAP43, APBA3,
NTS, TP53, MS4A4E, SIRT3, TSPO, SERPINB1, CCL2, CD2AP, NTF3, CAMK2G, GRM5, COA8, DNAH8, ACTB, ADAM9, CSN1S1, WWC1, DNM1L, ALOX5, GDNF, TTBK1, FGF2, GALR2, ACTG1, PLA2G1B,
MTHFR, SNAP91, SIRT5, FTH1, TNK1, FLOT1, LRRTM3, ESR2, SLC30A3, PARP1, CH25H, GSK3A, FTL, LRP2, CA14, ADCY2, SNAP25, CA13, LRRK2, HMGCR, ABCB1, NFE2L2, SIRT4, MMP9, APOA1,
GRIN2A, TGFB1, SCARB1, CRYAB, SNCA, SIRT7, BCL2L1, OGDH, CDH2, NOS3, CARD17P, SYVN1, MGAM, DDIT3, HDAC6, CD44, NRG1, LRP8, PPIF, MS4A4A, DNMBP, SDF4, SRC, IGHV3-30, GRIA2,
HSP90AA1, SIRT6, OPA1, THOP1, VPS35, MIXL1, PON1, CHMP2B, VSNL1, PEBP1, CA1, CHRM1, GALR3, VCP, MSRA, LEP, UBA52, RTN4R, DNM1, RAB3A, TFRC, MELTF, CASP9, CTNNA3, AOC3,
GSTA4, KNG1, LAP3, COMT, TMED10, PRKN, GSTA1, CHRM2, CNR1, EIF2AK3, CASP8, MIR107, TXN, BECN1, SULT2A1, DOCK3, RYR1, VGF, VDAC1, GSTA3, RAC3, NR1H2, GSTA2, CD40, GALR1,
TUBA1A, MARK4, C1QB, SLC30A1, RAC1, HCRT, EIF2S1, NPC1, PPP2CA, KLK6, MMEL1, CTRL, NAA50, IRS1, PLD3, GPC1, CTNND2, CD36, GRM2, PLG, CALB2, HSPB2, PTGS1, NGB, MMP2,
CHRNB2, CD33, SCARB2, SEMA3A, CRP, FUS, MBP, STMN2, CNTF, ZCWPW1, EPHA4, CAPN2, SP1, LPA, ZMPSTE24, TKT, SHANK1, CHGA, VIP, SPON1, ALG3, RTN4RL1, SYNJ1, H1-2, ENO1,
RYR3, AOC2, MAPK3, TLR4, STAT3, DBH, GSTO1, PCSK1N, HMGB1, DCTN1, WNT3A, MARK2, PHF6, UBC, COX4I1, NES, RTN4, KRT31, NTF4, CETP, IGKV1-17, SMPD2, MMP3, ECSIT, RPS27A,
CDK1, ALPL, POMC, TAP1, RPS6KB1, ALPG, ALPP, NOS2, TFAM, KCNJ13, HSF1, ABCG1, ERBB4, OCLN, TXNDC9, XPNPEP1, SLC1A1, H4C3, H4C2, H4C1, H4C6, H4C5, H4C4, H4C12, H4C11,
H4C9, H4C8, H4C15, H4C14, GRB2, SOAT1, H4C13, H4C16, HOMER1, NR3C1, ADAP1, KCNC1, HDAC9, ERN1, CSNK2A1, CDK4, SHC1, MARK1, TRH, CCR2, CIB1, APOB, CD68, PLAT, FPR1,
ITGAM, CPLX2, RICTOR, OGG1, CCL3, FABP3, EGR1, HFE, HMGA1, GPR3, P4HB, P2RX7, AIFM1, PRDX1, UBA3, PLTP, AATF, STUB1, IGF1R, ITPKB, XBP1, CAMK2A, PKP4, CLIP1, IDO1,
HSPA8, GHRH, PGBD1, TGM1, LMAN1, CFH, STX6, DENR, SORCS2, NPEPPS, MALRD1, PARK7, ATF6, SNAP23, FBXL2, RD3, PRND, TNFRSF1A, CALHM2, ACYP1, LYZ, CRHR1, LOX, CASP4, TPI1,
GRM1, ADORA2A, PLA2G4A, ITSN1, CHRFAM7A, CAMK4, CORT, ICAM1, CDH3, DUSP12, GRAMD4, APOA2, CLK3, GLO1, PTBP1, PPP1R12A, IL10, SORCS1, SORCS3, NLE1, NBPF1, MFN2, CCS, MAP3K5, RIC3,
DAPK1, DPYSL3, DLG1, LPL, SDHAF3, C1QA, TJP1, PLD1, LCMT1, PTPN12, ACTA1, DBI, BCL2, MAPK1, NRDC, LTF, CDK5R1, H1-0, SREBF2, CD47, GULP1, CAV1, PFKM, UBP1, ALDH2,
AGPS, NUMB, TRIP4, PHLDB2, NOC2L, C3, PPP3CA, PLA2G2A, HPS1, RANBP9, CDK2, SELENOM, CA12, NAPG, MAPK8IP1, TMEM106B, GGA2, OLR1, SLC6A2, PEMT, ATF4, HSP90B1, NHS, PADI2, TLR2,
PTPRD, NCLN, ZNF224, C5AR1, CREBBP, IRX2-DT, SCGN, CSNK1D, EPHB2, CLSTN3, HTRA2, PDHX, CNP, UBE2K, NGEF, PITRM1, NMNAT2, PPIL2, PDE4A, PPARA, ACYP2, DRD2, TNFRSF1B, PCDH11X, FKBP4,
LAMP1, MFN1, SLC11A2, TPH1, C1R, AVP, KEAP1, ANXA5, KCNC4, GALP, AXIN1, EPHB3, SEC24C, ACRV1, PTMS, HP, SEPTIN5, FGF1, GRIN2D, SLC2A1, PTGDS, GHRL, CYP1A2, NCKAP1, NEDD8,
PRUNE2, HK1, TMCC2, HPR, ABCG4, CD40LG, TNFRSF21, PPP1CB, CALR, GRIA4, CHGB, DYRK2, TPM1, SELENOS, MAPK9, HTR6, PPIG, TGS1, LRP1B, AMT, SCN8A, CA3, CCK, STIM2, DKK1,
ELAVL4, NUCLEOLIN, DLD, GLS, MTR, TMEM59, OGA, NEDD9, PPP1CA, BTF3, CLDN5, PLCD1, EFHD2, VEGFA, RTN1, WNT1, PTPRG, BCL2L11, PPME1, ABAT, CX3CR1, CASP7, SPARCL1, IL34, CTSL,
LARGE1, NTRK2, SNX8, WAPL, CEACAM16, POLL, GAD2, VDR, RABEP1, TGM2, SQSTM1, PDE9A, FERMT2, BCS1L, HIF1A, KIF11, MYOCD, MTCH1, ANP32B, CST4, PSMC6, DNAJB1, PIK3C3, ADAT1, NT5C1A,
PDYN, PRDX2, HCN2, IL1R2, PDE5A, LGALS4, SPHK1, SET, CA2, SCN3A, CHRNA7, BLVRA, SHANK3, DUSP8, CXCR2, IL18, SCG2, UBQLN2, SLC30A5, ABCG2, RBPJ, SNORA29, IL1RN, SLC17A6, CD200,
CLSTN1, CCND1, TM2D1, PTPN11, HSPB8, PRDX3, PPP1R10, NCAPD2, PLA2G6, SUPT5H, AQP4, NR1H3, FN1, GLG1, PPIA, HSD17B1P1, EIF2AK2, IMMT, SIGLEC11, THY1, REG1A, HSPA9, ST6GAL1, APOA4, NFKBIA,
GRIA3, ELP1, MDK, PNMT, NLRP3, MDH2, CD4, NECTIN1, MGLL, CAPZA2, M6PR, LRPAP1, C1S, DPYS, S100A9, JAK2, SLIRP, SYN2, CDK5R2, GCG, SERPINA3, MPHOSPH8, SUPV3L1, DNTT, ADSS1,
ZNF628, RCOR2, ZFAND2B, TMEM102, DBNDD2, HIGD1C, MAP2K4, NUDT19, IQCK, FAM170A, CAPN12, LENG8, FAM30A, ADCYAP1, AR, NLGN1, FAAH, MDH1, HSPD1, ELAVL2, ATG5, NMNAT1, SRSF2, UBE2D2, SLC25A27,
PGAM1, IGF2, PHF13, MTHFD1L, CA5A, ATP5PO, HNMT, SRR, SMPD1, CNTFR, IRS2, MGAT3, STX3, IL4, PI4K2A, TYROBP, ETS2, TRAPPC6A, CALHM3, ELAVL3, SPAG9, CCR5, LRP6, TBX3, CRAT,
SLC18A2, SLC30A4, GPR75, PLXNA3, ALDOC, ATP7B, CALML5, SREK1IP1, GRIN2C, SERPINE1, PRIM1, TIAM2, PDE7A, CHIT1, SP4, SYNPR, PTPN3, SEPTIN2, PLA2G10, PCK1, FKBP1B, RNASEH2A, EIF2AK4, PPP1R9B, TRA2B,
RPS23, FKBP1A, C8A, PLAU, IMPA1, HRK, TBCB, ADAM12, HTR4, APAF1, NR4A2, KL, GRK5, BCAN, GABBR1, CHD3, MADD, TANC2, GAD1, PKN1, SMAD2, CGB7, EIF4G2, KIDINS220, SERF2,
CGB5, SFTPC, PACSIN1, APEH, SRPK2, LYN, DOP1B, TPM3, GPR37, HLA-A, SV2A, CCNB1, LRP3, ACO2, IARS1, MYD88, HOMER3, GRM4, CTSG, MBTPS1, RBM45, SIRPB1, HTR2A, RACK1, MAPK13,
PLB1, PTGES, PKM, ANPEP, RTN4RL2, APBB1IP, FYB1, DDIT4, ADK, SNX33, AK1, VPS36, HDHD2, LY6H, CDC42, GLS2, GSS, CPLX1, ENSA, SH3PXD2A, HNRNPC, PPP3R1, DPP7, ITGA2, UBE2M,
DNAH14, DNAH12, CGB3, CGB8, NMNAT3, NSF, KCNIP4, SLC7A11, PPP3CC, INA, TNR, CASP2, SPIN2B, CHMP6, PTCD2, TRIM15, MARCO, IL27RA, FBXO17, ABI1, DNMT1, GSTM2, RPSA, TNFRSF19, PPP3CB,
SYN3, APOC3, SPPL3, CST8, TGFB2, ICE2, SIGMAR1, CS, LRP10, MIR212, SHBG, PTPRC, HADH, IL1R1, STAT1, TAOK1, PROS2P, PPP2R3A, SPIN2A, SNAPC3, MRPS18A, ATP5F1D, DNAJC27, UNC13C, PPP1CC,
COX6C, KCTD2, PRKDC, ATP13A2, SNX12, AMIGO1, DEF8, PPP2R5D, GABPA, PI3, GLRX, GOT2, DRD3, REL, CRYZ, MARCKS, CAPN9, DLL1, SSU72, SEC24A, DRC10, SOD1, COPS2, IRAK1, CNR2,
SUMO3, AMPH, AADAT, SOCS2, CLIC1, BSG, GDI2, SESN2, PON2, PTPN1, YWHAZ, SHANK2, ATP7A, GPHN, IGSF8, DNAJB9, CFL1, PKLR, TRPC4AP, AZU1, PCBD1, CADPS2, SARS1, UBE2H, TLR3,
STX5, TFEB, LRRC37A4P, RAB8A, CTIF, NT5C, ADAT3, KCNMB2, CYSLTR1, UCHL1, G6PD, MIR98, STXBP1, VDAC2, NCAM1, CRHR2, FKBP5, CNTN2, CXCL8, LSS, DAPK3, FTMT, IDH2, ARL16, TOMM40L,
KCNB1, GRK2, APOC2, IREB2, PTPN5, SUMO2, SDC3, OXT, GNAQ, VCAM1, CPNE4, HNRNPCL1, ICAM5, SNCAIP, FDFT1, PRKAR1B, MDS2, HHEX, DAP, TIMP1, SYK, SELP, DPAGT1, HTRA1, HDAC2,
MAP3K20, GCSAM, CEBPD, PCNA, GSTM3, IL2, ARRDC3, AMBP, CTSC, HPCAL1, PIGZ, OR2L13, CRMP1, AMN1, HNF4A, CTSA, HSPA1B, RYR2, TOMM34, NCALD, CCNG1, PRDX6, CILK1, F12, PTEN,
HSPA1A, UBXN4, CLYBL, PCYOX1L, EEF2, MAG, ATP5F1B, CXCL12, APBB3, SYPL2, GRM7, PDSS1, SORBS3, PINK1, H3-7, UQCR11, BLOC1S3, OLIG2, SSTR4, AAK1, DOCK2, CYP2C19, HTR3A, SLC25A3, PPP5C,
NRG3, UNC80, STX1A, LY96, FA2H, H3-3B, H3-3A, FLAD1, RNPEP, RGS17, SLC35B4, UBE2F, HSD17B6, TAAR5, SVOP, ABHD12B, CHM, MTFR1, NPTX1, RNF182, CYFIP2, DRD1, FPR3, WHAMMP3, MCHR1,
PCMT1, DAXX, ERN2, RAP1GDS1, HPGDS, CA7, GBX1, TNFSF10, G3BP1, ARRB2, MMP1, BRIX1, HSPB6, PPP2CB, SLC1A6, AGPAT5, VCL, ENPP5, PCBP3, ZNF292, GLP1R, PPP6C, ASAH1, TREML2, SRF,
HECW2, B2M, ADRA2C, CXCL10, MSR1, GBA1, GET4, TLR9, TNMD, MPO, CFAP90, TPPP, TRIM9, SLC6A6, SYNC, PRKAR2A, TRIM65, PLK2, C11orf58, ZRANB2, SEPTIN8, RPH3A, MGRN1, B4GALNT2, ATG10,
TREX1, RAB5B, IVD, CLASP2, PSMC1, VAMP2, PORCN, EIF3E, SLC6A3, RNF19A, SGSH, UBE2S, LAMP2, SLC17A3, FUBP1, GEN1, EIF4G1, TIMP4, SAMD9, ZAP70, RPGRIP1L, LHFPL5, CASS4, SMG1, SELENOW,
MAP1A, POFUT1, ANGPT4, PSMD9, MCF2, UCHL3, MOBP, PLCB1, KCNA6, MAPK1IP1L, SEPTIN7, PASK, GUCA2A, PLK3, SEPTIN6, RETREG1, PDSS2, XRCC6, RAB5A, NINJ2, COQ2, COL4A1, AKR7A3, FBXO44, GET1,
AFF1, DNAJC5, USP1, AGT, HSPBP1, PRRC2A, HCN1, DR1, ADAM22, FIG4, RASD1, PCLAF, CTPS1, JAG1, YWHAG, DPP10, C5AR2, PEX14, USP9X, GRIN1, GCH1, MPIG6B, STK39, PENK, AKR7A2,
COL14A1, MANBA, SPG11, MANF, TNFSF14, PPAN, CSMD1, OPTN, MLYCD, SAMD11, OR4F29, ANXA6, SIAH1, YIPF1, TRIM47, PSMB4, MIR96, DMRTA1, ADSS2, ATG12, SEPTIN4, HES4, PCNT, GABARAP, TAGLN,
FEV, ITIH4, EIF4E, F8, UROD, KATNB1, RUBCN, RNF128, ZNF608, RIPK4, PRDX5, RPS6KA1, HNRNPA1, ITPR3
